Organism: Dictyostelium discoideum
Source: Gene Ontology annotations
Aspect: biological process
Evidence codes: IDA direct assay

Genes annotated directly (1):
- ctnA (component of the counting factor complex): involved in, IDA (part of aggregation involved in sorocarp development) PMID:11371560

GO term: maintenance of cell number
Any process by which the numbers of cells of a particular type or in a tissue are maintained.
Identifier: GO:0098727
Parent terms: is a developmental process
